autosomal dominant intellectual developmental disorder 51
Homo sapiens, Rat Genome Database disease ontology annotations

An autosomal dominant intellectual developmental disorder that has material basis in heterozygous mutation in the KMT5B gene on chromosome 11q13.

Identifier: DOID:0080232
Synonyms: autosomal dominant mental retardation 51; INTELLECTUAL DISABILITY, AUTOSOMAL DOMINANT 51; KMT5B-RELATED CONDITION; KMT5B-RELATED DISORDERS; MRD51
Parent terms: is a autosomal dominant intellectual developmental disorder
Evidence codes: IAGP association of genotype and phenotype

Genes annotated directly (1):
- KMT5B (lysine methyltransferase 5B): IAGP from ClinVar; IAGP from OMIM; IAGP from ClinVar PMID:25741868; 1 more
